Organism: Mus musculus
Source: ChIP-Atlas target genes
Method: ChIP-seq peaks within 1 kb of the transcription start site, averaged over public experiments; at most 1,000 genes are listed

Genes ranked by mean peak score (1000):
Asmt, Tfap4, Ccni, 2010109A12Rik, Apoh, Oasl1, Mcm7, Ap4m1, Rdm1, Trib1, Fam53c, Alyref2, Tspan4, Eapp, Deptor, Erln, Art3, Oxsm, Hspbp1, Trmt13, Polr2a, Ttc33, Ncaph, 4833420G17Rik, Kxd1,
Kif21a, Septin7, Hexim2, Ccdc15, Poldip3, Zfp212, Gtf3c6, H4c3, Lyn, Max, Ubb, Selenop, Fcho2, H4c4, Rps29, Paxip1, Spink1, Bcl2l15, Ndufaf1, Dhx30, Kctd14, H4f16, Skic3, Arsk, Mkx,
Iba57, Pxk, Klhl18, Kif9, Gemin5, Tfrc, Txnip, Vps36, Palmd, Lysmd2, Zfp395, Rit1, H3f3b, Lnx1, Ropn1l, Tor1aip1, Tex14, Taf4, Tti2, Dennd2c, Pyroxd1, H2-T24, Smim15, Ric8a, Bet1l,
Pls1, Abca9, Amfr, Spty2d1, Zfp282, Wdr48, Rnase4, Lpp, Ang, Ibtk, Macrod1, Raet1e, Raet1c, Raet1b, Ect2, Postn, Dnajb4, Pag1, Slc39a10, Hdac7, Muc17, Btbd8, Cald1, Fam98b, Junb,
Crebl2, Ly9, Baat, Naaladl2, Camk2a, Copg1, Arih2, Ttc7b, Polr3b, Phaf1, Josd1, Tcp11l2, Maml3, Hnf1a, Cep295, Yipf4, Cd302, Immp2l, Glcci1, Txnl4b, Dhx38, Gsdmd, Rep15, Zfp619, Rpl3,
Btg1, Supt7l, Slc4a1ap, H4c14, Gm1123, Klf7, Serinc1, Mllt3, Ttc32, Mysm1, Fgb, Trip12, Fbxo36, Cited2, Vps13b, Dmap1, Ifit2, Lims1, Pdik1l, Utp11, AW146154, Stk3, Ciao3, Zbtb10, Pnrc1,
Gm33989, Tsg101, Ppfibp2, Btbd3, Gja3, Pnma1, Dek, Parp2, Cox20, Mtus1, Nedd1, Cdadc1, Aacs, Vps37c, Ndufb3, Hycc2, Srsf7, Sox12, Ints6, H4c18, Mocs2, Psmf1, Cbll1, Ing1, Fbxl3,
Slc4a9, Or5an1c, Cyp2c70, Atxn7l1, Sorbs2, C9, Clk1, Nrf1, Kmt2c, Bcl2, Cat, Bnip1, Stard13, Atf4, Sh3d19, Il4ra, Wdr46, Rab3ip, Pfdn6, Nebl, Nabp1, Mapre2, Ttk, Amacr, Gtpbp3,
Ajuba, Actb, Zscan25, Klhdc8b, Ccdc71, Tcf3, Nr2c1, Plekha5, H4c8, Epc1, Eef1a1, Kmt2a, Tmem235, Sspn, Serpina1b, Rab20, Rab3c, Stat6, Lrrc58, Nudt5, Cdc123, Ier3, Fam168b, 1110004F10Rik, H1f2,
Letm2, Ppil3, Nif3l1, Zbtb40, Zfp74, Calr, Mal2, Ss18l2, Rplp0, Uqcrb, Ramacl, Tbx3, H2bc6, Rif1, H1f4, Rita1, Ddx54, Cep120, Plekhm3, Tcf4, Myc, Fhl2, Pkm, Nme6, Tbrg4,
Adh1, Scin, Abhd4, Otud1, H2ac21, Dcaf11, Zfp36l2, Etv5, Hbp1, Ndufs1, Eef1b2, Cnnm3, H2bc18, Topors, Tzmp1, Dhx37, Hdac8, H4c11, Gpr19, Atp5mc2, Sec62, Tuba1b, Samd4, Ifne, Mtf2,
Gk5, Cirbp, Zfp874b, Sppl2a, Tmem243, Cx3cr1, Smco4, Pde4b, Zfp1, Arhgap12, Prdx1, Clpx, Nhsl3, Hexim1, Calm1, Ankrd13c, Lrpap1, Grcc10, Ccdc50, Nipbl, Hibadh, Steap1, Lrp1, As3mt, 2310009B15Rik,
Zfp143, Sdcbp, Sfxn3, Kiz, Zfp113, Trim23, Trappc13, Shld3, Pik3ca, Rbm25, 1600014C10Rik, Ist1, Srebf1, Ctdspl, Ccne2, Ttr, Marchf5, Cpeb3, Vps26b, Ncapd3, Znfx1, Tyw5, Maip1, Gadd45b, Nfat5,
Ube2i, Acvr1, Ddit4, Tmem156, Mtbp, Mrpl13, Slc9a1, Klrg1, Spag7, Fus, Ubald2, Mff, Camsap3, Wasf2, Rbbp5, H3c6, Fth1, Rab18, Ccdc88a, Wdcp, Dynlt2a2, Dynlt2a3, Bcl6, Tmpo, Pcnt,
Nepn, Zdhhc6, Vti1a, Aknad1, Stk17b, Fbxo15, Tcte3, Scaper, Furin, Crem, H2bc21, H2ac20, Spata1, Gng5, Mtpap, Rnpc3, Acot12, Ndufs8, Sec14l1, Wdr43, Dhx35, Atg12, Ap3s1, Popdc2, Cltc,
Serinc3, Rdh14, Insr, Fam76b, Chic2, Zfp740, Dpysl3, H4c17, Prps1, Chd3, Pigq, Rasa2, Ctss, Slc3a2, Rpp14, Htd2, Mrpl45, Vmn1r42, Nbn, Serpina1d, Zfp760, Eif1, Eef1ece2, Eef1akmt4, Alg3,
Supv3l1, Pop7, Ppp2r5e, Rtn4, Nsmce4a, Hnrnpa2b1, Hmgb1, Cbx3, Atf2, Nme1, Cyth1, Tsc22d4, Dse, Kdm5a, Sestd1, Becn1, Mdm4, Ramac, Mrpl1, Mon1b, Gfpt1, Dusp6, Tsc1, Map3k4, Ing5,
Dtymk, Asxl2, Hfm1, Txn2, Slc41a3, Cast, Med23, Fign, Trim14, Apon, Krtap9-5, Atl3, Atosa, Ermard, Clps, Lsg1, Klhl38, H3c13, Zbtb37, Vps51, Kdm3a, Tnip3, Ank3, Ccdc107, Arl14ep,
Lin7a, Tgif1, Pdk4, Serpina1a, Il33, Tprg1l, Smim40, Htr2b, Gtf2b, Uap1, Tas2r126, Ints10, Frat1, Uba5, Anapc4, Acad11, Tut7, Fbxo30, Urgcp, Pth, Atp2c1, Ubc, Mastl, Trim12a, Rps26,
Prdm15, B2m, Itgb3bp, Efcab7, Wnt5a, Clec2d, H4c9, Anks3, Dnaaf8, Prl7a2, Taf13, Prag1, Cfap97, Rbm33, Gm94, Ermardl2, Mat2a, Lcn8, Kmt5b, Iqgap3, Ccdc30, Rp9, Maz, Cxcl15, Nus1,
Nudcd3, Fitm2, Kif20a, Brd8, Pparg, Rsrc1, Csrnp3, Plb1, Dnaja1, Ablim1, Fam53b, Zfp959, Scaf8, Itga6, Dusp10, 1700056E22Rik, Adipor2, Prkdc, Mcm4, Tsga10, Ddx5, Cep95, Retreg1, Pdss1, Dhrs7,
Bub1, Btg2, Clca3a1, Arnt, Ptms, Nnat, Ampd3, Frat2, Lnpep, Dhx8, Spon2, Tgtp1, Zfp397, Stk38l, Golga7, Tsc22d1, Eif1ad, Banf1, Fam168a, Rp1, Ldhb, Ccng2, Slco2a1, Gipc1, Thg1l,
Tmem71, Snx10, Ehmt1, Sorbs1, Ercc3, Poc5, Supt4a, Txndc17, H1f3, Fyco1, 4933427D14Rik, Slk, Napepld, H2ax, Cep126, Chd2, Nedd4, Zswim8, Wbp4, Npy, Elf1, P2ry4, Ogt, Xpa, Tlnrd1,
Tedc2, Mrtfb, Map2k2, Lpin1, Igip, Gm7072, Sec23ip, Krt39, Sqor, Plpp3, Mbtps1, Il6st, Rs1, Ghitm, Cpsf1, Slu7, Hsp90aa1, H3c15, H3c14, H2ac19, H2ac18, Cdk14, Zfp866, Serpinb9, Rps20,
Dusp18, Cfap20, Cdca7, 4921536K21Rik, Tmsb10, Knop1, Iqck, Sephs2, Chrac1, Pm20d2, Nek7, Als2, Chchd5, Tob1, Srsf6, Cdc7, Zfp975, Mphosph9, Aig1, Mtrfr, Mgst2, Plag1, Trappc10, Hspa8, Cfap44,
Pals2, Mbd1, Klhl24, Zbtb39, Serpina11, D3Ertd751e, Fas, Nubp1, Mtmr14, Marchf2, Hnrnph1, Dpp9, Scgb1b17, Scgb1b15, Stx5a, Arrdc4, Apof, Socs3, Rpl10, Marchf6, Prpsap2, H6pd, Cyp2d26, Fzd5, Abtb1,
Kctd5, Atp6v0e, Sphk2, Rpl18, Pdlim7, Mrpl21, Ighmbp2, Ralbp1, Eya1, Arhgap18, Tst, Mpst, Ifrd1, Ppp1r15a, Plekha4, Zfp119b, Zc3h13, Igfbp4, Hsp90ab1, Tshz2, Srsf3, Etl4, Lpin2, Srsf5, Rcc2,
Yae1d1, Adam24, Serpina1c, Mms22l, Dhx32, Zpr1, Tbk1, Srp19, Alg14, Tmem203, Ndor1, Fut10, Pcmtd2, AW549877, Apoa1, Dusp1, Dnajb12, Gde1, BC005537, Yme1l1, Rwdd2a, Pgm3, Mrps35, Ndufa6, Ptpn2,
Sirt6, Gcc2, Ankrd24, Mical3, C1galt1c1, Rnf4, Rnf168, Pde1a, Ppwd1, Ino80d, Cenpk, Zbtb45, Pim1, Ica1, Glul, Ubr1, Zc2hc1c, Acyp1, Nr1d1, Mylip, Acrv1, Kat7, Timp2, Uaca, Eola1,
Slc25a4, Sqstm1, Klf10, Ahcyl2, Rnf128, Papss1, Nck1, Gtf2a1, Arhgap31, Zswim4, Ubald1, D2hgdh, Elobl, Tmem183a, Lamtor4, Ifi211, Fdxacb1, Cfap68, Csf1, Cebpd, Akr1c14, Tbc1d17, Spr, Akt1s1, Setd5,
Ccz1, Arrdc2, Nherf1, Bcas3, Ltap1, Sgk1, Dennd6a, Raly, Prr18, Pef1, Rbis, Perp, Gnat3, Ddx52, Ywhaz, Zer1, Srsf2, Mfsd11, Them5, Hic1, Nrde2, Nsmaf, Ulk2, Pter, Idh1,
Cdk12, Agbl5, Txn1, Mpeg1, Tpbg, Tcf23, Dyrk4, Timm9, Nfkbia, 2700049A03Rik, Sema4c, Nfatc2, Cul1, Zfp119a, Fra10ac1, Slc39a7, Rxrb, Herpud1, Fbxo6, Med24, Rps6, Ndufs7, Ldha, Zfp963, Auh,
Hint3, Taf4b, Anks6, Magi1, Pdlim5, Gm45871, Aox1, Rin2, Xpo7, H2-M3, Angel2, Mrps10, Mkrn3, Luc7l2, Rcc1l, Ptch1, Slc22a27, Ppia, Nudcd1, Eny2, Tuba1c, Sash1, Lsm6, Arl6ip1, Sytl5,
Nfkbiz, Gcnt2, Mob2, Leng8, Pou2af1, Svs6, Ptp4a2, Sema3a, Notch2, Nop14, Grk4, Ppm1a, Lrp6, D030056L22Rik, Csrnp2, Stat3, Clcn4, Zfp213, Ints14, Cish, Zfp248, Tmc7, Serp1, Eif2a, Dars2,
Ccdc70, Rnd3, Dhx40, Depdc5, Ctdsp2, Slc17a4, Drg1, Zfp335, Thoc2l, Slc35d1, Mt2, Mcph1, Zfyve27, Il1rn, Dars1, Klhdc10, Chd7, Camk1g, Tubb4b, Zfp457, Stk11, Ggnbp2, Aggf1, Zfp91, Wdr45,
Lpxn, Etv3, Aftph, Kif13a, Chmp4b, Ubxn8, Tut4, Ift56, Ssbp1, Pum1, Gkn2, Trnau1ap, Gabpb2, Casc3, Mepe, Amn1, Smim14, Rabgef1, Tmf1, Mtarc2, Vipas39, Vapb, Acta2, Herc4, Trir,
Supt20, Oga, Golga1, Ctr9, Atf7ip, Zfp560, Sirt5, Kdm5c, Kctd20, 1110002E22Rik, Snx1, Ciao2a, Zswim3, Zfp101, Acot8, Samtor, Zfp949, Tas1r1, Rora, Nol9, Ercc6l2, Lipa, Gbe1, Flywch1, Pdcl,
Smg5, Sdc4, Qser1, Cdc5l, Ccno, Atf7, Zfp871, Zfp799, Tmem259, Nub1, Id3, Ubqln1, Rnf14, Lefty1, Il1r1, Gpatch8, Wsb1, Slfn8, Gbp3, Zfp36l1, Gtf2h4, Calm3, Vamp4, Map9, B230219D22Rik,
Fmo3, Ap1g1, Pabpc1, Gm527, Rbl1, Srr, Smg6, Nsun4, Tpp2, Rab33b, Ndst2, Psph, Hoxc8, Ggt1, Cct6a, Harbi1, Bcl7b, Atg13, Zfp932, Zfp266, Vegfa, Zbtb17, P4ha1, Wdr62, Fam13c,
Arhgap28, Zc3h11d, Riok3, Mmadhc, Alkbh8, Galnt11, Dtx4, Gapdh, Ifi204, Rsph3b, Rps3, H2bc14, Cdkn1a, Errfi1, A630076J17Rik, Zscan26, Or4d11, Kmt2d, Tmem140, Mtg1, Loxl2, 4930503B20Rik, Prune1, Cnbp, Tm9sf3

Factor: Foxa3 (forkhead box A3)
